Organism: Homo sapiens
Source: Orphanet rare diseases and associated genes

Associated genes (1):
- DARS1 (aspartyl-tRNA synthetase 1): disease-causing germline mutation(s), PMID:23643384

Disease: Hypomyelination with brain stem and spinal cord involvement and leg spasticity
A rare genetic leukodystrophy characterized by diffuse hypomyelination in the supratentorial brain white matter, brain stem and spinal cord. Patients usually present nystagmus, lower limb spasticity, hypotonia, and motor developmental delay, as well as MRI signal abnormalities involving the corpus callosum, anterior brainstem, pyramidal tracts, superior and inferior cerebellar peduncles, dorsal columns and/or lateral corticospinal tracts.
Identifier: ORPHA:363412
Parent terms: is a Leukodystrophy
